# TG(24:0/15:0/20:3n6)

Organism: Homo sapiens
Source: Harmonizome dataset HMDB Metabolites of Enzymes
Set type: metabolite
Association: protein-metabolite associations by manual literature curation
Measurement: association by literature curation

Genes (34):
LIPE, PNLIPRP1, APOE, APOA1, CPT1A, APOC3, CD36, LIPG, CPT2, MOGAT2, MOGAT3, PNLIPRP2, LIPA, CES1, P4HB, MOGAT1, CPT1B, APOA5, PNPLA4, DGAT1, SLC27A1, LPL, MTTP, CEL, MGLL,
CETP, APOB, PNPLA3, DGAT2, PLB1, LIPF, APOA4, PNLIP, LIPC

Link: http://www.hmdb.ca/metabolites/HMDB47041
